Relations of Homo sapiens GK in MSigDB transcription factor motif sets, through Pathway Commons

GK has its expression controlled by AR; ARNT; ATF1; ATF2; CDC5L; E4F1; ELK1; ESRRA; ETS2; MAFG; MYC; MYOD1; NFE2L1; NFE2L2; NR6A1; PAX3; PAX4; PITX2; RORA; SF1; SP1; STAT5A; STAT5B; TAL1; TCF3.